Organism: Xenopus laevis
Source: Alliance of Genome Resources disease annotations
Evidence codes: IEA electronic annotation

Associated genes (1):
- tctn3.L (tectonic family member 3 L homeolog): implicated via orthology, IEA based on TCTN3 (Hsa)

Disease: Joubert Syndrome 18
A Joubert syndrome that has material basis in homozygous mutation in the TCTN3 gene on chromosome 10q24.
Identifier: DOID:0110987
Synonyms: JBTS18
Parent terms: is a Joubert syndrome
